Relations of Homo sapiens ABHD11 in curated interaction databases, through Pathway Commons

ABHD11 interacts with ACAD8 (BioGRID) [PMID 27499296]; AK2 (BioGRID) [PMID 31536960]; AK4 (BioGRID) [PMID 31536960]; ANKRD11 (IntAct/BioGRID) [PMID 32296183]; ANXA1 (BioGRID) [PMID 31536960]; APP (BioGRID) [PMID 21832049]; BOLA1 (BioGRID) [PMID 27499296]; BOLA3 (BioGRID) [PMID 27499296]; C1QBP (BioGRID) [PMID 27499296]; CHCHD4 (BioGRID) [PMID 27499296]; COL10A1 (BioGRID) [PMID 33961781]; COMT (BioGRID) [PMID 31536960]; CSTF2 (IntAct/BioGRID) [PMID 32296183]; CYP51A1 (BioGRID) [PMID 31536960]; DHRS4 (BioGRID) [PMID 27499296]; DOK6 (IntAct/BioGRID) [PMID 32296183]; DTX2 (IntAct/BioGRID) [PMID 32296183]; ECH1 (BioGRID) [PMID 27499296]; FAHD1 (BioGRID) [PMID 33961781]; FAS (IntAct/BioGRID) [PMID 26186194, 28514442]; FNDC3B (IntAct/BioGRID) [PMID 32296183]; FOXA1 (BioGRID) [PMID 30572598]; GCA (IntAct/BioGRID) [PMID 32296183]; GUK1 (BioGRID) [PMID 31536960]; HCCS (BioGRID) [PMID 31536960].
ABHD11 interacts with HOGA1 (BioGRID) [PMID 27499296]; HR (IntAct) [PMID 32296183]; LACTB2 (BioGRID) [PMID 31536960]; LAMTOR2 (BioGRID) [PMID 31536960]; LYPLA1 (BioGRID) [PMID 31536960]; MDFI (IntAct/BioGRID) [PMID 32296183]; MGAT5B (BioGRID) [PMID 32296183]; MORN3 (IntAct/BioGRID) [PMID 32296183]; MTHFD2 (BioGRID) [PMID 31536960]; NIPSNAP3A (BioGRID) [PMID 33961781]; NME4 (BioGRID) [PMID 27499296]; OSTM1 (BioGRID) [PMID 33961781]; PATZ1 (IntAct) [PMID 32296183]; PEBP1 (BioGRID) [PMID 31536960]; PGM1 (BioGRID) [PMID 26344197]; PITX1 (IntAct/BioGRID) [PMID 32296183]; PRDX6 (BioGRID) [PMID 31536960]; PRKAB2 (IntAct/BioGRID) [PMID 32296183]; PROP1 (IntAct/BioGRID) [PMID 32296183]; PRR35 (IntAct/BioGRID) [PMID 32296183]; PTRHD1 (BioGRID) [PMID 31536960]; RUSC1 (IntAct/BioGRID) [PMID 32296183]; S100A6 (BioGRID) [PMID 33961781]; SH3BGRL3 (BioGRID) [PMID 31536960]; SPR (BioGRID) [PMID 31536960].
ABHD11 interacts with STING1 (BioGRID) [PMID 33961781]; SUMF2 (BioGRID) [PMID 31536960]; TRIAP1 (BioGRID) [PMID 31536960]; TRIM67 (BioGRID) [PMID 36215168]; TXNDC12 (BioGRID) [PMID 31536960]; UQCRFS1 (BioGRID) [PMID 33961781]; USHBP1 (IntAct/BioGRID) [PMID 32296183]; VAC14 (IntAct/BioGRID) [PMID 32296183]; VENTX (IntAct/BioGRID) [PMID 32296183]; VPS37C (IntAct/BioGRID) [PMID 32296183]; WIPI1 (BioGRID) [PMID 33499712]; WWOX (IntAct/BioGRID) [PMID 32296183]; YARS2 (BioGRID) [PMID 33961781]; YTHDF1 (IntAct/BioGRID) [PMID 32296183]; ZIC1 (IntAct/BioGRID) [PMID 32296183].